Organism: Mus musculus
Source: CellMarker 2.0
Tissue: Stomach
Condition: Gastric Cancer

Marker genes (1):
- Muc6 (mucin 6, gastric): experiment (PMID 33797756)

Cell type: Parietal or mucous gland neck cell, Stomach, Gastric Cancer
Papers: Modelling hereditary diffuse gastric cancer initiation using transgenic mouse-derived gastric organoids and single-cell sequencing. The Journal of pathology 2021 (PMID 33797756)
